Organism: Homo sapiens
Source: miEAA, MNDR precursor

microRNAs (549):
hsa-let-7a-1, hsa-let-7a-2, hsa-let-7a-3, hsa-let-7b, hsa-let-7c, hsa-let-7d, hsa-let-7e, hsa-let-7f-1, hsa-let-7f-2, hsa-let-7g, hsa-let-7i, hsa-mir-1-1, hsa-mir-1-2, hsa-mir-100, hsa-mir-101-1, hsa-mir-101-2, hsa-mir-103a-1, hsa-mir-103a-2, hsa-mir-103b-1, hsa-mir-103b-2, hsa-mir-105-1, hsa-mir-105-2, hsa-mir-106a, hsa-mir-106b, hsa-mir-107,
hsa-mir-10a, hsa-mir-10b, hsa-mir-1179, hsa-mir-1180, hsa-mir-1181, hsa-mir-1183, hsa-mir-1184-1, hsa-mir-1202, hsa-mir-1207, hsa-mir-122, hsa-mir-1224, hsa-mir-1227, hsa-mir-1228, hsa-mir-1229, hsa-mir-1231, hsa-mir-1233-1, hsa-mir-1233-2, hsa-mir-1234, hsa-mir-1236, hsa-mir-124-1, hsa-mir-124-2, hsa-mir-124-3, hsa-mir-1245a, hsa-mir-1245b, hsa-mir-1246,
hsa-mir-1247, hsa-mir-1249, hsa-mir-1256, hsa-mir-1258, hsa-mir-125a, hsa-mir-125b-1, hsa-mir-125b-2, hsa-mir-126, hsa-mir-1260a, hsa-mir-1266, hsa-mir-127, hsa-mir-1271, hsa-mir-1273c, hsa-mir-1275, hsa-mir-128-1, hsa-mir-128-2, hsa-mir-1285-1, hsa-mir-1285-2, hsa-mir-1286, hsa-mir-1287, hsa-mir-129-1, hsa-mir-129-2, hsa-mir-1290, hsa-mir-1293, hsa-mir-1296,
hsa-mir-1297, hsa-mir-1299, hsa-mir-1301, hsa-mir-1302-1, hsa-mir-1302-2, hsa-mir-1302-3, hsa-mir-1302-4, hsa-mir-1302-5, hsa-mir-1302-6, hsa-mir-1302-7, hsa-mir-1302-8, hsa-mir-1303, hsa-mir-1305, hsa-mir-130a, hsa-mir-130b, hsa-mir-132, hsa-mir-1322, hsa-mir-1323, hsa-mir-133a-1, hsa-mir-133a-2, hsa-mir-133b, hsa-mir-134, hsa-mir-135a-1, hsa-mir-135a-2, hsa-mir-135b,
hsa-mir-136, hsa-mir-138-1, hsa-mir-138-2, hsa-mir-139, hsa-mir-140, hsa-mir-141, hsa-mir-142, hsa-mir-143, hsa-mir-144, hsa-mir-145, hsa-mir-1469, hsa-mir-146a, hsa-mir-146b, hsa-mir-1471, hsa-mir-147a, hsa-mir-147b, hsa-mir-148a, hsa-mir-148b, hsa-mir-149, hsa-mir-150, hsa-mir-151a, hsa-mir-151b, hsa-mir-152, hsa-mir-153-1, hsa-mir-153-2,
hsa-mir-154, hsa-mir-155, hsa-mir-15a, hsa-mir-15b, hsa-mir-16-1, hsa-mir-16-2, hsa-mir-17, hsa-mir-181a-1, hsa-mir-181a-2, hsa-mir-181b-1, hsa-mir-181b-2, hsa-mir-181c, hsa-mir-181d, hsa-mir-182, hsa-mir-1827, hsa-mir-183, hsa-mir-185, hsa-mir-186, hsa-mir-187, hsa-mir-188, hsa-mir-18a, hsa-mir-18b, hsa-mir-1909, hsa-mir-190a, hsa-mir-190b,
hsa-mir-191, hsa-mir-1915, hsa-mir-192, hsa-mir-193a, hsa-mir-193b, hsa-mir-194-1, hsa-mir-194-2, hsa-mir-195, hsa-mir-196a-1, hsa-mir-196a-2, hsa-mir-196b, hsa-mir-197, hsa-mir-1972-1, hsa-mir-198, hsa-mir-199a-1, hsa-mir-199a-2, hsa-mir-199b, hsa-mir-19a, hsa-mir-19b-1, hsa-mir-19b-2, hsa-mir-200a, hsa-mir-200b, hsa-mir-200c, hsa-mir-202, hsa-mir-203a,
hsa-mir-204, hsa-mir-205, hsa-mir-208a, hsa-mir-208b, hsa-mir-20a, hsa-mir-20b, hsa-mir-21, hsa-mir-210, hsa-mir-211, hsa-mir-2110, hsa-mir-212, hsa-mir-214, hsa-mir-215, hsa-mir-216a, hsa-mir-216b, hsa-mir-217, hsa-mir-218-1, hsa-mir-218-2, hsa-mir-22, hsa-mir-221, hsa-mir-222, hsa-mir-223, hsa-mir-224, hsa-mir-2355, hsa-mir-23a,
hsa-mir-23b, hsa-mir-24-1, hsa-mir-24-2, hsa-mir-25, hsa-mir-26a-1, hsa-mir-26a-2, hsa-mir-26b, hsa-mir-27a, hsa-mir-27b, hsa-mir-28, hsa-mir-2861, hsa-mir-296, hsa-mir-297, hsa-mir-298, hsa-mir-299, hsa-mir-29a, hsa-mir-29b-1, hsa-mir-29b-2, hsa-mir-29c, hsa-mir-300, hsa-mir-301a, hsa-mir-301b, hsa-mir-302a, hsa-mir-302b, hsa-mir-302c,
hsa-mir-302d, hsa-mir-302e, hsa-mir-302f, hsa-mir-30a, hsa-mir-30b, hsa-mir-30c-1, hsa-mir-30c-2, hsa-mir-30d, hsa-mir-30e, hsa-mir-31, hsa-mir-3130-1, hsa-mir-3130-2, hsa-mir-3148, hsa-mir-3151, hsa-mir-3163, hsa-mir-3179-1, hsa-mir-3179-2, hsa-mir-3179-3, hsa-mir-3186, hsa-mir-3196, hsa-mir-32, hsa-mir-320a, hsa-mir-320b-1, hsa-mir-320b-2, hsa-mir-320c-1,
hsa-mir-320c-2, hsa-mir-320d-1, hsa-mir-320d-2, hsa-mir-320e, hsa-mir-323a, hsa-mir-323b, hsa-mir-324, hsa-mir-325, hsa-mir-326, hsa-mir-328, hsa-mir-329-1, hsa-mir-329-2, hsa-mir-330, hsa-mir-331, hsa-mir-335, hsa-mir-337, hsa-mir-338, hsa-mir-339, hsa-mir-33a, hsa-mir-33b, hsa-mir-340, hsa-mir-342, hsa-mir-345, hsa-mir-346, hsa-mir-34a,
hsa-mir-34b, hsa-mir-34c, hsa-mir-361, hsa-mir-362, hsa-mir-363, hsa-mir-365a, hsa-mir-365b, hsa-mir-367, hsa-mir-369, hsa-mir-370, hsa-mir-371a, hsa-mir-372, hsa-mir-373, hsa-mir-374a, hsa-mir-374b, hsa-mir-375, hsa-mir-376a-1, hsa-mir-376a-2, hsa-mir-376b, hsa-mir-376c, hsa-mir-377, hsa-mir-378a, hsa-mir-378b, hsa-mir-378c, hsa-mir-378d-1,
hsa-mir-378d-2, hsa-mir-378e, hsa-mir-378f, hsa-mir-378g, hsa-mir-378h, hsa-mir-378i, hsa-mir-379, hsa-mir-381, hsa-mir-382, hsa-mir-383, hsa-mir-384, hsa-mir-3940, hsa-mir-409, hsa-mir-410, hsa-mir-411, hsa-mir-421, hsa-mir-422a, hsa-mir-423, hsa-mir-424, hsa-mir-425, hsa-mir-4257, hsa-mir-429, hsa-mir-4306, hsa-mir-431, hsa-mir-432,
hsa-mir-433, hsa-mir-448, hsa-mir-449a, hsa-mir-449b, hsa-mir-449c, hsa-mir-450a-1, hsa-mir-450a-2, hsa-mir-450b, hsa-mir-451a, hsa-mir-451b, hsa-mir-452, hsa-mir-454, hsa-mir-455, hsa-mir-483, hsa-mir-484, hsa-mir-485, hsa-mir-486-1, hsa-mir-487a, hsa-mir-487b, hsa-mir-488, hsa-mir-489, hsa-mir-490, hsa-mir-491, hsa-mir-492, hsa-mir-493,
hsa-mir-494, hsa-mir-495, hsa-mir-497, hsa-mir-498, hsa-mir-499a, hsa-mir-499b, hsa-mir-500a, hsa-mir-500b, hsa-mir-501, hsa-mir-502, hsa-mir-503, hsa-mir-504, hsa-mir-505, hsa-mir-506, hsa-mir-507, hsa-mir-508, hsa-mir-509-1, hsa-mir-509-2, hsa-mir-509-3, hsa-mir-510, hsa-mir-511, hsa-mir-512-1, hsa-mir-512-2, hsa-mir-513a-1, hsa-mir-513a-2,
hsa-mir-513b, hsa-mir-513c, hsa-mir-514a-1, hsa-mir-514a-2, hsa-mir-514a-3, hsa-mir-515-1, hsa-mir-515-2, hsa-mir-516a-1, hsa-mir-516a-2, hsa-mir-516b-1, hsa-mir-516b-2, hsa-mir-517a, hsa-mir-517c, hsa-mir-518a-1, hsa-mir-518a-2, hsa-mir-518b, hsa-mir-518c, hsa-mir-518e, hsa-mir-518f, hsa-mir-519a-1, hsa-mir-519a-2, hsa-mir-519b, hsa-mir-519c, hsa-mir-519d, hsa-mir-519e,
hsa-mir-520a, hsa-mir-520b, hsa-mir-520c, hsa-mir-520d, hsa-mir-520e, hsa-mir-520f, hsa-mir-520g, hsa-mir-520h, hsa-mir-521-1, hsa-mir-521-2, hsa-mir-522, hsa-mir-523, hsa-mir-524, hsa-mir-525, hsa-mir-526a-1, hsa-mir-526a-2, hsa-mir-526b, hsa-mir-527, hsa-mir-532, hsa-mir-539, hsa-mir-542, hsa-mir-544a, hsa-mir-544b, hsa-mir-545, hsa-mir-548a-1,
hsa-mir-548a-2, hsa-mir-548a-3, hsa-mir-548b, hsa-mir-548c, hsa-mir-548d-1, hsa-mir-548d-2, hsa-mir-550a-1, hsa-mir-550a-2, hsa-mir-550a-3, hsa-mir-550b-1, hsa-mir-550b-2, hsa-mir-551a, hsa-mir-552, hsa-mir-557, hsa-mir-561, hsa-mir-564, hsa-mir-567, hsa-mir-569, hsa-mir-570, hsa-mir-571, hsa-mir-572, hsa-mir-574, hsa-mir-575, hsa-mir-577, hsa-mir-582,
hsa-mir-583, hsa-mir-584, hsa-mir-589, hsa-mir-590, hsa-mir-591, hsa-mir-592, hsa-mir-593, hsa-mir-595, hsa-mir-596, hsa-mir-598, hsa-mir-599, hsa-mir-600, hsa-mir-601, hsa-mir-602, hsa-mir-603, hsa-mir-605, hsa-mir-608, hsa-mir-610, hsa-mir-611, hsa-mir-612, hsa-mir-614, hsa-mir-615, hsa-mir-616, hsa-mir-617, hsa-mir-619,
hsa-mir-621, hsa-mir-622, hsa-mir-624, hsa-mir-625, hsa-mir-627, hsa-mir-628, hsa-mir-629, hsa-mir-630, hsa-mir-632, hsa-mir-633, hsa-mir-635, hsa-mir-636, hsa-mir-637, hsa-mir-638, hsa-mir-640, hsa-mir-641, hsa-mir-642a, hsa-mir-642b, hsa-mir-646, hsa-mir-647, hsa-mir-648, hsa-mir-650, hsa-mir-652, hsa-mir-654, hsa-mir-655,
hsa-mir-657, hsa-mir-658, hsa-mir-659, hsa-mir-660, hsa-mir-661, hsa-mir-662, hsa-mir-663a, hsa-mir-663b, hsa-mir-664a, hsa-mir-668, hsa-mir-671, hsa-mir-675, hsa-mir-7-1, hsa-mir-7-2, hsa-mir-7-3, hsa-mir-708, hsa-mir-711, hsa-mir-718, hsa-mir-744, hsa-mir-758, hsa-mir-760, hsa-mir-765, hsa-mir-766, hsa-mir-767, hsa-mir-769,
hsa-mir-873, hsa-mir-874, hsa-mir-885, hsa-mir-9-1, hsa-mir-9-2, hsa-mir-9-3, hsa-mir-922, hsa-mir-92a-1, hsa-mir-92a-2, hsa-mir-92b, hsa-mir-93, hsa-mir-933, hsa-mir-935, hsa-mir-938, hsa-mir-941-1, hsa-mir-941-3, hsa-mir-941-4, hsa-mir-942, hsa-mir-944, hsa-mir-95, hsa-mir-96, hsa-mir-98, hsa-mir-99a, hsa-mir-99b

microRNA set: Cicatrix
